positive regulation of double-strand break repair
Xenopus laevis, Gene Ontology annotations

Any process that activates or increases the frequency, rate or extent of double-strand break repair.

Identifier: GO:2000781
Parent terms: is a positive regulation of DNA repair; is a regulation of double-strand break repair
Regulates: positively regulates double-strand break repair
Child terms with annotated genes: positive regulation of double-strand break repair via homologous recombination (9); positive regulation of double-strand break repair via nonhomologous end joining (3)
Aspect: biological process
Evidence codes: IEA electronic annotation

Genes annotated directly (1):
- slf1.L (SMC5-SMC6 complex localization factor 1 L homeolog): acts upstream of or within, IEA

Further genes annotated to more specific terms (12):
hdgfl2.L, kmt5b.L, kmt5b.S, kmt5c.L, parp1.L, prmt1.L, prmt1.S, rnf126.L, rnf126.S, rnf8.L, rnf8.S, skp2.L
